# kinetochore binding

Organism: Xenopus laevis
Source: Gene Ontology annotations
Aspect: molecular function
Evidence codes: IDA direct assay; IEA electronic annotation; ISS sequence or structural similarity

Binding to a kinetochore, a proteinaceous structure on a condensed chromosome, beside the centromere, to which the spindle fibers are attached.

Genes annotated directly (4):
- zw10.L (zw10 kinetochore protein L homeolog): enables, IDA PMID:15824131
- spdl1.S (spindle apparatus coiled-coil protein 1 S homeolog): enables, ISS; IEA
- cenpe.L (centromere protein E L homeolog): enables, IEA
- spdl1.L (spindle apparatus coiled-coil protein 1 L homeolog): enables, ISS; IEA

Identifier: GO:0043515
Parent terms: is a binding
